# nuclear-transcribed mRNA catabolic process, deadenylation-dependent decay (GO:0000288)

Organism: Caenorhabditis elegans
Source: WormEnrichr library Coexpression Predicted GO Biological Process 2018
Set type: genes predicted for the term from their co-expression with genes already linked to it

Genes (63):
- ssup-72 (RNA polymerase II subunit A C-terminal domain phosphatase ssup-72)
- pri-1 (DNA primase small subunit)
- capg-2 (CAP-G condensin subunit)
- cdl-1 (Histone RNA hairpin-binding protein)
- slx-1 (Structure-specific endonuclease subunit SLX1 homolog)
- gfl-1 (YEATS domain-containing protein)
- npp-10 (Nuclear pore complex protein Nup98)
- swsn-2.2 (SWI/SNF chromatin-remodeling accessory subunit 2)
- bath-42 (BTB and MATH domain-containing protein 42)
- tba-1 (Tubulin alpha chain)
- bud-31 (Protein BUD31 homolog)
- lrr-1 (PIF1/LRR1 pleckstrin homology domain-containing protein)
- fzy-1 (WD repeat-containing protein fzy-1)
- mcm-4 (DNA replication licensing factor mcm-4)
- mes-4 (Histone-lysine N-methyltransferase mes-4)
- dscc-1 (Sister chromatid cohesion protein DCC1)
- mcm-10 (Protein MCM10 homolog)
- mys-1 (Histone acetyltransferase Tip60 homolog)
- efl-1 (E2F/DP family winged-helix DNA-binding domain-containing protein)
- lin-53 (putative histone-binding protein lin-53)
- pen-2 (Gamma-secretase subunit pen-2)
- cyb-1 (G2/mitotic-specific cyclin-B1)
- tdp-1 (Tar DNA-binding protein homolog 1)
- tbg-1 (Tubulin gamma chain)
- lag-1 (Suppressor of hairless protein homolog)
- pcn-1 (Proliferating cell nuclear antigen)
- sut-6 (FHA domain-containing protein)
- mrg-1 (Mortality factor related protein 1)
- plk-1 (Serine/threonine-protein kinase plk-1)
- bub-3 (Mitotic checkpoint protein bub-3)
- orc-5 (Origin recognition complex subunit 5 C-terminal domain-containing protein)
- tbp-1 (TATA-box-binding protein)
- kbp-2 (Mediator of RNA polymerase II transcription subunit 21)
- hel-1 (Spliceosome RNA helicase DDX39B homolog)
- rnh-2 (Ribonuclease H2 subunit A)
- ani-1 (Anillin-like protein 1)
- eri-1 (3'-5' exonuclease eri-1)
- dsh-2 (DiSHevelled related)
- rpa-1 (putative replication factor A 73 kDa subunit)
- ergo-1 (Piwi domain-containing protein;Piwi-like protein ergo-1)
- dpl-1 (Transcription factor dpl-1)
- mcm-7 (DNA replication licensing factor MCM7)
- rfc-3 (Replication factor C subunit 3)
- isw-1 (Chromatin-remodeling complex ATPase chain isw-1)
- tsp-12 (Tetraspanin-12)
- npp-18 (Nucleoporin SEH1)
- zen-4 (Kinesin-like protein)
- zipt-2.4 (Zinc transporter ZIP3)
- ran-1 (GTP-binding nuclear protein ran-1)
- pig-1 (Maternal embryonic leucine zipper kinase)
- wdr-5.1 (WD repeat-containing protein wdr-5.1)
- cdk-1 (Cyclin-dependent kinase 1)
- mis-12 (uncharacterized protein)
- ari-1.4 (Ariadne domain-containing protein;RBR-type E3 ubiquitin transferase)
- lin-54 (CRC domain-containing protein;Protein lin-54)
- icp-1 (Inner centromere protein ARK-binding domain-containing protein)
- nasp-2 (Tetratricopeptide SHNi-TPR domain-containing protein)
- npp-19 (Nucleoporin NUP35)
- lex-1 (Tat-binding homolog 7)
- act-2 (Actin-2)
- hsr-9 (Protein hsr-9)
- rnr-1 (Ribonucleoside-diphosphate reductase large subunit)
- rpa-2 (Replication protein A C-terminal domain-containing protein)
